Organism: Homo sapiens
Source: TISSUES (Jensen lab), knowledge channel; confidence from 1 to 5
Aspect: BrendaTissueOBO

Genes annotated directly (1):
- TM4SF19 (transmembrane 4 L six family member 19): confidence 4, UniProtKB-RC

Term: osteoclast
A large multinucleate cell found in growing bone that resorbs bony tissue, as in the formation of canals and cavities.
Identifier: BTO:0000968
Parent terms: is a macrophage; is a osteogenic cell; part of bone
